Disease: amblyopia
Species: Homo sapiens
Database: Rat Genome Database disease ontology annotations
Description: An eye disease that is characterized by poor vision in one eye resulting from the brain failing to process inputs from one eye and over time favors the other eye. The weaker or lazy eye often wanders inward or outward.
Identifier: DOID:10376
Synonyms: amblyopias; Anisometropic Amblyopia; anisometropic amblyopias; Developmental Amblyopia; Developmental Amblyopias; lazy eye
Parent terms: is a eye disease; is a Vision Disorders; is a brain disease
Evidence codes: IAGP association of genotype and phenotype; ISO sequence orthology

Genes annotated directly (43):
- TYR (tyrosinase): IAGP from ClinVar PMID:13680365; IAGP from ClinVar PMID:25577957
- ERBB2 (erb-b2 receptor tyrosine kinase 2): ISO PMID:34273906
- GNAS (GNAS complex locus): IAGP from ClinVar PMID:11600516
- MTFMT (mitochondrial methionyl-tRNA formyltransferase): IAGP from ClinVar PMID:21907147
- PUF60 (poly(U) binding splicing factor 60): IAGP from ClinVar PMID:25741868
- ARID1B (AT-rich interaction domain 1B): IAGP from ClinVar; IAGP from ClinVar PMID:25741868
- POLR3B (RNA polymerase III subunit B): IAGP from ClinVar PMID:22036171; IAGP from ClinVar PMID:22036172
- KMT2A (lysine methyltransferase 2A): IAGP from ClinVar; IAGP from ClinVar PMID:25741868
- CACNA1F (calcium voltage-gated channel subunit alpha1 F): IAGP from ClinVar PMID:25741868
- NLGN4X (neuroligin 4 X-linked): IAGP from ClinVar PMID:18093521
- ERBB4 (erb-b2 receptor tyrosine kinase 4): ISO PMID:34273906
- CACNA1B (calcium voltage-gated channel subunit alpha1 B): IAGP from ClinVar PMID:25741868
- AMBN (ameloblastin): IAGP from ClinVar PMID:25741868
- NEB (nebulin): IAGP from ClinVar PMID:25741868
- MRPS34 (mitochondrial ribosomal protein S34): IAGP from ClinVar PMID:25741868
- CTSA (cathepsin A): IAGP from ClinVar PMID:25741868
- KIF1A (kinesin family member 1A): IAGP from ClinVar PMID:25741868
- PSMD12 (proteasome 26S subunit, non-ATPase 12): IAGP from ClinVar PMID:25741868
- ALX4 (ALX homeobox 4): IAGP from ClinVar PMID:19692347
- MYO7A (myosin VIIA): IAGP from ClinVar PMID:25741868
- FGD1 (FYVE, RhoGEF and PH domain containing 1): IAGP from ClinVar PMID:25741868
- GMPPB (GDP-mannose pyrophosphorylase B): IAGP from ClinVar PMID:23768512
- TTN (titin): IAGP from ClinVar PMID:25741868
- TFAP2A (transcription factor AP-2 alpha): IAGP from ClinVar PMID:25741868
- VWF (von Willebrand factor): IAGP from ClinVar PMID:16985174
- GABRB2 (gamma-aminobutyric acid type A receptor subunit beta2): IAGP from ClinVar PMID:25741868
- KCNQ2 (potassium voltage-gated channel subfamily Q member 2): IAGP from ClinVar PMID:23934111
- FOXP1 (forkhead box P1): IAGP from ClinVar PMID:25741868
- MYO15A (myosin XVA): IAGP from ClinVar PMID:15654330; IAGP from ClinVar PMID:24033266
- SURF1 (SURF1 cytochrome c oxidase assembly factor): IAGP from ClinVar PMID:17576681
- BRAF (B-Raf proto-oncogene, serine/threonine kinase): IAGP from ClinVar PMID:17551924
- PPARGC1A (PPARG coactivator 1 alpha): ISO PMID:20438809
- NRG1 (neuregulin 1): ISO PMID:34273906
- PTPN11 (protein tyrosine phosphatase non-receptor type 11): IAGP from ClinVar PMID:11992261
- ITPR1 (inositol 1,4,5-trisphosphate receptor type 1): IAGP from ClinVar PMID:10664581
- KCNV2 (potassium voltage-gated channel modifier subfamily V member 2): IAGP from ClinVar PMID:17896311
- CACNA1A (calcium voltage-gated channel subunit alpha1 A): IAGP from ClinVar PMID:25741868
- IDUA (alpha-L-iduronidase): IAGP from ClinVar PMID:25741868
- TICAM1 (TIR domain containing adaptor molecule 1): IAGP from ClinVar PMID:25741868
- GALC (galactosylceramidase): IAGP from ClinVar PMID:25741868
- MAGEL2 (MAGE family member L2): IAGP from ClinVar PMID:27195816
- ZC4H2 (zinc finger C4H2-type containing): IAGP from ClinVar PMID:25741868
- ERBB3 (erb-b2 receptor tyrosine kinase 3): ISO PMID:34273906

Genes annotated directly: IAGP from ClinVar (6):
ANKRD11, CUL4B, PPP2R5D, HIVEP2, DYRK1A, NFASC
